Organism: Rattus norvegicus
Source: Rat Genome Database disease ontology annotations
Evidence codes: ISO sequence orthology

Genes annotated directly (1):
- Slc19a1 (solute carrier family 19 member 1): ISO from ClinVar; ISO from OMIM

Disease: immunodeficiency 114
A primary immunodeficiency disease that is characterized by the onset of oral ulcers and recurrent skin and respiratory infections in early infancy and that has material basis in homozygous mutation in the SLC19A1 gene on chromosome 21q22.
Identifier: DOID:0061080
Synonyms: folate-responsive immunodeficiency 114; IMD114
Parent terms: is a autosomal recessive disease; is a primary immunodeficiency disease
